Organism: Homo sapiens
Source: Harmonizome dataset InterPro Predicted Protein Domain Annotations
Set type: protein domain
Association: protein-protein domain associations by sequence similarity to domain signatures
Measurement: association by computational motif search

Genes (15):
ACAD10 ACAD11 ACAD8 ACAD9 ACADL ACADM ACADS ACADSB ACADVL ACOX1 ACOX2 ACOX3 ACOXL GCDH IVD

Set: Acyl-CoA dehydrogenase/oxidase, N-terminal and middle domain
Link: https://www.ebi.ac.uk/interpro/entry/IPR009100
